# LFY (floral meristem identity control protein LEAFY (LFY)) (part 2 of 5)

Organism: Arabidopsis thaliana
Source: UniBind robust binding sites
Method: ChIP-seq peaks with a well-placed motif match, within 1000 bases of a transcription start site

Genes with a site, most supported first, continued:
NIP7;1, AT3G06105, MKP2, MUTE, AT3G06470, PDK, AT3G06590, AT3G06630, AT3G36659, ALDH22A1, AT3G06660, AT3G06680, AT3G01885, AT3G06880, PDE320, AT3G06962, AT3G07110, AT3G07150, AIR12, AT3G07470, AT3G07480, AT3G01995, AT3G07510, AT3G07580, AT3G07590,
OBE1, MYB83, AT3G08670, S6K2, AT3G08870, AT3G08880, AT3G08890, HCC1, MYB1, AT3G09360, MYB3R-3, MT2A, AT3G09410, AT3G09430, AT3G09500, EXO70H4, PAH1, AT3G09570, AT3G09630, HCF152, MCM8, AT3G09670, AT3G02215, AT3G09690, AT3G09720,
AT3G09730, ADK1, AT3G10015, MEE67, AT3G02305, LYC, AT3G10240, SCPL49, AT3G10415, SPD1, NUP1, NAP7, AT3G10680, AT3G10910, AT3G11165, FAD7, AT3G11395, PRA1.A3, AT3G11450, AT3G11460, AT3G11470, AT3G02435, AT3G02445, DGD1, FLA18,
AT3G11760, AT3G11850, AT3G12020, RGTB2, emb2738, scpl14, ARP5, AT3G12385, AT3G12390, AT3G12870, AT3G12880, AT3G12950, AT3G12955, RRP45a, AT3G13000, ATSPO11-1, AT3G13350, AT3G13410, AT3G13420, AT3G13430, AT3G13437, AT3G13440, DIN4, PUT4, AT3G13662,
AT3G13672, EIF4A1, AT3G13930, AT3G02805, AT3G02815, AT3G14100, ASIL2, AT3G14185, AT3G14220, FAB1B, AT3G14360, NTMC2T6.2, AT3G14595, CYP72A8, AT3G14700, MPK19, AT3G14870, ROS4, AT3G14981, AT3G15010, AT3G15055, RABA1g, SPL5, AT3G15280, AT3G15290,
AT3G15420, AT3G15430, AT3G15470, AT3G15530, IAA19, UVR3, AT3G15630, AT3G15635, AT3G15740, AT3G15770, ROD1, AT3G15890, AT3G15900, AT3G16070, PDIL1-6, AT3G16117, AT3G16120, AT3G03225, AT3G03265, AT3G16310, CDC27a, NSP1, UGT88A1, AT3G16525, TOC120,
TCTP, AT3G16650, AT3G16700, HEB2, AT3G16740, GATA17, AT3G17020, AT3G17070, TAS3, UPL6, AT3G17250, ECT6, AT3G03475, MTO3, AT3G17400, AT3G17520, AT3G17530, HYH, RBL14, PAP17, TDX, AT3G03585, AT3G03595, AT3G17900, AT3G03615,
BGLU44, PEX3-1, BTS, AT3G18470, CASP, AT3G03705, PUB29, IDL4, AT3G03785, AT3G18870, AT3G18880, MEF20, ETP1, RBP47B, ATG2, AT3G19230, AT3G19235, AT3G19240, AT3G19340, MPC, AT3G19440, ATCAD4, AT3G19520, ZF2, BUB3.1,
AT3G19740, EIF4A-III, AT3G19790, AT3G19800, AT3G19990, AT3G03935, TTN9, CYP705A15, AT3G20510, NADK1, AT3G21465, UGT84A2, AT3G21600, PEX22, BBX31, AT3G22160, LOX5, AT3G22421, IGPD, MIR167a, AT3G04365, AT3G22980, LFR, MIR173, FAO3,
AT3G04555, DSPTP1, AT3G24093, AT3G24100, AT3G24490, AT3G04685, MSH7, MBF1C, AT3G24517, AT3G24612, AT3G24614, AT3G04775, AT3G24615, AT3G24790, AT3G24840, AT3G04915, NIK2, AT3G25640, AT3G25715, EDF3, MAP1B, AOC1, ATB' DELTA, AT3G26080, AT3G26100,
CYP71B23, AT3G05045, CCB1, AT3G26730, CCL, AT3G26750, AT3G26935, MUB4, TCP20, AT3G27030, TSO2, AT3G27090, AT3G27180, AOX1C, AT3G27630, AT3G27845, RPL12-C, AT3G05325, AT3G05335, AT3G05355, AT3G27865, UVH3, UMAMIT44, GATL10, AT3G28580,
AT3G28710, AT3G28956, AT3G28958, CM1, AT3G29330, AT3G05945, AT3G05995, AT3G42050, AT3G42150, DAYSLEEPER, AT3G43110, TES, LTPG2, GSTU27, NIT2, AT3G06805, AT3G44400, AT3G44405, AT3G07045, LOX2, AT3G07075, AT3G45410, AT3G46540, AT3G07545, RABA2c,
AT3G07555, AT3G46845, AT3G46850, AT3G47000, AT3G47080, PLC8, NOA1, ATSMC2, AT3G47630, AT3G47890, AT3G47910, AT3G07855, AT3G48030, AT3G07905, CYP71A26, AT3G48275, AT3G48460, AT3G48515, AT3G48540, AT3G48640, GSA2, AT3G48790, AT3G08025, AT3G49045, AT3G49200,
AT3G08065, AT3G49560, RLP44, AT3G08080, AT3G49790, AT3G49796, ARLA1C, AT3G50020, AT3G50040, CYCD3;3, VFB2, PEN3, IRX15, AT3G50250, AT3G50280, AT3G50290, AT3G50300, AT3G50350, MES10, HR4, AT3G50560, AT3G08125, AT3G08130, DWF4, AT3G50685,
AT3G50690, MIR8167c, AT3G51130, F3H, AT3G51238, YLS2, AT3G51450, G4, SAC8, AT3G52060, AT3G52070, AT3G52075, AT3G52110, GR1, SEX4, AT3G52330, SPP2, AT3G52742, AT3G52748, AT3G08300, AT3G52860, MDAR1, PP2-A15, AT3G53100, LOS4,
RIP3, AT3G53360, AT3G08350, RAB8, AT3G53611, AT3G53810, UPP, AT3G53930, PTR1, AT3G54190, AT3G54200, AP3, AT3G54366, AT3G54460, FBL17, BME3, AT3G54830, AT3G54880, LHCA1, PDIL1-3, AT3G55060, AT3G55430, TPI, PBL1, AT3G55470,
AT3G08515, AT3G55520, SDIR1, AT3G55540, DFD, MIR393b, LAF3, CSLA14, UGP3, AT3G56160, CAN, AT3G56320, AT3G56350, AT3G56360, AT3G08815, ARR9, CBL, AT3G57060, AT3G57062, AT3G08875, BG1, AT3G57280, VLN3, AT3G57460, AT3G57540,
AT3G57590, AT3G57800, AT3G57950, PDCB5, AT3G58110, AT3G09105, AT3G58193, AT3G58196, PP2A-4, AT3G58510, AT3G58520, AT3G58530, AT3G58690, PMD1, AT3G58940, AT3G59020, PAO3, AT3G09185, PIL6, AT3G59068, AT3G59080, AT3G59150, GCN2, AT3G59490, AT3G59500,
AT3G59765, MIR827, AT3G60238, AT3G60290, AT3G60520, AT3G60700, PP2-A13, BAP1, AT3G61198, AT3G61260, AT3G61270, PANB2, AT3G61540, AT3G61550, AT3G61560, RRP41, CRF6, AT3G09665, AT3G09675, AGP20, AT3G61670, AT3G61829, ARF18, ROC4, AT3G62360,
AT3G62370, AT3G62730, AT3G62735, BGLU7, AT3G62860, AT3G62900, AT3G09905, CSP41A, OEP6, FAP1, AT3G63270, NEK4, FKD1, BIL4, AT3G63360, OTP86, AT3G63390, AT3G63400, AT3G63450, AT3G63460, scpl40, AT4G00163, AT4G00165, AT4G00200, DGD2,
AT4G00755, APRR8, AT4G00780, LIF2, AT4G00870, AT4G00920, AT4G03855, AT4G01210, AT4G01245, AT4G01335, MEE49, AT4G01570, AT4G03905, AT4G03915, AT4G03925, AT4G01610, AT4G01810, AT4G01895, STP7, AT4G02055, PRL, AT4G02090, AT4G04065, AT4G02360, PARP2,
AT4G02550, AT4G02555, AT4G04205, AT4G02715, AT4G02725, AT4G02760, AT4G02840, AT4G03113, AT4G03285, AT4G03290, EMB2770, AT4G03435, AT4G04340, CRK40, AT4G04670, AT4G04690, KEA3, AT4G05005, AT4G04880, AT4G04925, ALN, GSL1, AT4G05095, AT4G05097, AT4G05350,
AT4G05360, AT4G08310, TPR8, AT4G05435, AT4G08790, EXO, AT4G05700, AT4G09530, AT4G09620, AT4G09630, AT4G05760, CNX7, SCRL20, ATSPS4F, NIP5;1, AT4G10925, NDPK3, AT4G11040, AT4G11300, AT4G11373, GPX6, AT4G11680, AT4G11690, PLDGAMMA1, PGRL1B,
SAP7, AT4G12220, AT4G12230, CPR1, PSAL, scpl20, AT4G13000, AT4G13010, AT4G13050, CLE44, AT4G13265, AT4G13270, NIG, AT4G13500, AT4G13790, HOG1, AT4G06175, AT4G14090, AT4G14096, PAKRP1, PDS3, RHF1A, AT4G14320, AT4G14330, AT4G14385,
ACD6, AT4G14480, AT4G14490, AT4G14500, IAA1, MDA1, AT4G14720, AT4G15030, BBX30, IAGLU, AT4G06335, AT4G15955, AT4G06345, PHYD, NAR1, AT4G16500, AT4G16510, RGF6, AT4G16580, TPS03, AT4G06425, RPP4, RLM3, AT4G17098, AT4G17243,
AT4G17245, AT4G17250, AT4G17440, ERF-1, G3Pp4, AT4G17560, AT4G17670, AT4G17810, AT4G17975, AT4G18030, NCED2, GOX3, DEG5, AT4G18570, PYL13, CIPK12, BIN2, AT4G18920, AT4G18975, AT4G19010, CMT2, AT4G19110, EMB3006, AT4G19360, AT4G06895,
AT4G19440, AT4G06900, AT4G19590, AT4G19985, FRS1, AT4G20000, PTAC9, GSO1, AT4G20690, AT4G20700, TPP2, MS5, AT4G20953, PyrD, DOF4.5, FMN/FHY, AT4G21570, AT4G21620, AT4G21930, AT4G22030, AT4G07055, AT4G07060, AT4G22285, AT4G22580, AT4G22620,
CYP706A1, AT4G22840, AT4G22850, LDOX, PGR5-LIKE A, AT4G22960, ESP, AT4G22980, AT4G23000, AT4G07110, IQD22, AT4G23490, AT4G23510, AT4G23520, AT4G07130, AT4G23530, AT4G23540, CDPK6, AT4G23740, 3xHMG-box2, LACS4, AT4G23860, NdhS, AT4G23895, AT4G07235,
AT4G07240, SHD, AT4G07260, AT4G24370, AT4G24380, CER2, AT4G24565, DIC2, AT4G24610, AT4G24700, PAP24, TTL, AT4G25020, AT4G25030, AT4G25090, AT4G25260, AT4G07385, AT4G07405, AT4G25510, SLK3, MSH3, AT4G25550, AT4G25710, AT4G25719, GPP1,
RPS2, BGAL12, SHV3, MAP65-2, AT4G26770, AR192, AT4G26790, AT4G26830, SUMO1, AT4G26910, AT4G26940, ACO2, AT4G27120, AT4G27130, SESA1, AT4G27240, WES1, PORB, AT4G27560, AT4G27565, AT4G27657, AT4G27720, FEY, AT4G07905, BGLU9,
BGLU10, AT4G27875, AT4G27880, AT4G28200, EMB1923, AT4G28260, AT4G28290, AT4G28330, AAC3, A7, CKL6, RIC7, NPGR2, ABCB23, IAA11, ckl4, NINJA, AT4G28915, ATMND1, PRF4, AT4G29390, AT4G29400, AT4G29480, AT4G29490, AT4G29520,
AT4G29530, LCR61, AT4G30097, AT4G30150, XTH24, AT4G30410, SARK, AT4G30600, AT4G30650, AT4G08355, AT4G30790, UBP24, AT4G30900, AT4G08385, AT4G31260, AT4G31265, AT4G31310, AT4G31360, AT4G31460, EXO70G1, WRKY11, MGD1, WRKY18, AT4G31810, AT4G31830,
ENODL15, AT4G31895, PKR2, AT4G31930, AT4G08585, AT4G08595, AT4G31960, AT4G08635, HSL1, AT4G32030, VAMP711, AT4G32160, AT4G32250, APX6, AT4G32480, AT4G32610, AT4G32680, GLB3, AT4G32750, AT4G32760, AT4G32800, PFK6, GAMMA-VPE, EDA39, AT4G33180,
SLOMO, PME44, AT4G33400, SPPL1, AT4G33565, AT4G33620, AT4G08815, AT4G33660, AT4G33666, AT4G33890, AT4G34035, CYCD3;1, AT4G34180, CAD5, ALDH3I1, FUC95A, AT4G08965, AT4G34320, TAF8, AT4G34480, AT4G34760, AT4G09025, A/N-InvB, ROC5, AT4G34930,
AT4G34975, AT4G09075, AT4G09085, AT4G09115, PIRL4, AT4G35725, AT4G35730, RecQl3, AT4G35850, MCA1, AT4G36197, AT4G36210, AT4G36230, AT4G36245, ALDH3F1, BGAL3, AT4G36610, AT4G36648, ATU2AF65A, RCE1, GGPS1, HOS3-1, MAPKKK21, CEN2, AT4G37022,
CYP81D5, KAI2, AT4G37480, HLS1, AT4G09555, NAGS2, AT4G09655, SQE3, AT4G37895, ELI3-2, AT4G38050, FRS9, EXLA2, AT4G38401, AT4G38405, AT4G38410, ROPGEF1, AT4G09705, AT4G38860, AT4G38950, BBX19, AT4G39364, AT4G39366, UBP27, AT4G39590,
PLAT1, MIPS1, AT4G39820, AT4G39838, AT4G39865, AT4G39870, HB16, AT4G40085, AT5G01170, AT5G01175, AT5G01260, AT5G01445, LECRKA4.1, AT5G01570, AT5G01650, AT5G01670, MIR164b, AT5G01760, AT5G01790, AT5G01800, AT5G01950, AT5G01960, SIS, UNE18, AT5G00815,
AT5G00820, FHL, AT5G02220, AT5G02240, EXPA9, MYB3R-5, AT5G02340, AT5G02360, AT5G02370, AT5G02650, MOS11, iqd2, P58IPK, AT5G03285, IDH-V, AT5G03350, AT5G03355, FBA4, HD2C, AT5G04070, GLU1, MC9, SIM, AT5G04475, VTE5,
DME, AT5G04710, ADR1-L2, ACR12, AT5G04750, ALA1, TOC34, AT5G05010, AT5G05330, AT5G05370, PRA1.B3, AT5G05400, DREB2A, PAI2, AL1, GCP2, AT5G01115, AT5G05800, AT5G06060, CYC1BAT, AT5G01205, AT5G06190, CASP4, NHL3, AT5G06350,
EML2, AT5G06830, TGA10, AT5G06970, AT5G06980, AT5G01285, CIPK2, WRKY26, SNX2b, LAC13, ERL2, XBAT33, AT5G01385, ML4, GRP20, AT5G07570, XXT3, AT5G07770, AT5G07890, AT5G07900, AT5G01475, AT5G08139, AT5G08240, AT5G08505, FLS1,
AT5G08650, AT5G08660, AT5G08670, AT5G08680, AT5G08695, AT5G08770, AT5G08780, AT5G09300, CESA5, EMB2107, AT5G09910, AT5G01655, AT5G01675, AT5G10130, AT5G10150, AT5G10340, AT5G10390, AT5G10400, AT5G10410, AT5G10455, AT5G10460, AT5G10605, CYP81K1, AT5G10740, AT5G10745,
AT5G10760, CBSX3, AT5G10946, GLR2.6, AT5G11230, AT5G11325, AT5G11720, AT5G11970, AT5G12043, AT5G12120, PDE149, MED19A, AT5G12310, AT5G12320, AT5G12360, TPR16, AT5G12900, AT5G12910, AT5G12940, CLE40, EML3, AT5G13030, AT5G13100, AT5G02055, AT5G13225,
AT5G13230, AT5G13240, SFC, AT5G13310, AT5G13430, IQD11, AAC2, AT5G13520, KEG, SIG4, AT5G02105, AT5G02115, FZR3, AT5G13845, NACA3, AT5G14080, MPL1, IMD1, AT5G14240, COP13, AT5G14290, CXE16, AGP6, AT5G14470, AT5G14590,
AT5G14600, AT5G14710, AO, FDH, AT5G14850, AT5G14860, AT5G14880, AT5G14970, SP1L4, PAM1, KIN2, AT5G02485, RTFL18, AT5G02495, AT5G16220, AT5G16235, AT5G16240, AT5G16940, AT5G16950, AT5G17090, AT5G17180, AT5G17190, AT5G02685, AT5G17350, AT5G17460,
RGL3, AUG7, AT5G17630, EMB1241, AT5G02775, AT5G02785, AT5G18140, GDH1, AT5G18255, AT5G18400, AT5G18403, AT5G18404, AT5G18430, AT5G18470, CHR17, AT5G18630, TLP11, AT5G18760, AT5G18770, AT5G02985, AT5G03005, AT5G03035, AT5G03045, TSC10B, AT5G19440,
NUDT20, ROPGEF10, AT5G19580, AT5G19675, AT5G19680, AT5G03095, AT5G03105, AT5G19720, TUA5, RbcX2, HHP1, AT5G03135, EFR, AT5G03175, AL5, BRXL4, AT5G20700, AT5G03195, CPN20, AT5G21050, AT5G21070, AT5G21105, EIL2, LARP1a, AKINBETA1,
AT5G21950, AT5G22040, AT5G22070, AT5G03385, AT5G22090, NAC089, AT5G22320, AT5G22720, AT5G23340, AT5G23760, AT5G23830, AT5G24040, SOS3, AT5G24318, ATXR6, AT5G24340, AT5G24350, EMB2024, TIP, AT5G24710, AT5G24870, AT5G24890, AT5G03915, CYP71B11, AT5G25265,
AT5G03985, AT5G25550, AT5G25754, AT5G25757, PEX4, AT5G26160, AT5G04205, AT5G04215, AT5G26680, AT5G26622, IREG3, AGL93, NHX1, AT5G27510, AT5G04435, AT5G27730, AT5G27830, AT5G27893, AT5G28442, BGLU24, WVD2, AT5G28919, PAP26, AT5G35100, AT5G35570,
DEG10, ARF8, SEF, AT5G37360, AT5G37470, SOS4, AT5G37930, ASF1B, AT5G38300, RBCS2B, AT5G05755, GRF3, AT5G38650, AUG5, AT5G38890, AT5G38990, AT5G39024, AT5G39030, AT5G39350, SGR4, AT5G39590, AT5G39600, RPL5B, AT5G39850, AT5G39960,
AT5G39990, AT5G40040, UMAMIT42, AT5G40340, U6acat, AT5G40400, AUG6, YSL4, GSTT3, AT5G41550, AT5G41605, AT5G41612, AT5G06185, AT5G41730, AT5G41740, AT5G41780, AT5G41870, POLA3, BIP2, AT5G42053, AT5G42460, AT5G42530, AT5G42760, DFR, IPK1,
U2AF35B, AT5G42825, AT5G42840, UBC18, AT5G43000, RPT4A, AT5G06445, AT5G43190, SPL2, ATAUX2-11, AGO10, AT5G43870, AT5G44065, AT5G44260, PHT4;6, AT5G44375, AT5G44380, AT5G44585, AT5G06595, AT5G06615, AT5G44590, AT5G44990, DSS1(V), AT5G45020, CYTC6A,
RPS4, RRS1, AT5G45277, MIR168b, maMYB, AT5G45430, AT5G06745, AT5G45730, AT5G46080, AT5G46395, PRP39-2, SSP4, AT5G46420, AT5G46530, AGD9, PYL1, AT5G46840, MIR160c, LON2, AT5G06935, AT5G06945, ERF2, AT5G47229, AT5G06985, HAT2,
AT5G47490, PME5, AT5G47610, AT5G47730, AT5G47740, CYP708A2, GFA2, AT5G48040, AT5G48220, BBX8, AT5G48360, AT5G07095, AT5G07105, AT5G07115, AT5G07125, AT5G48480, AT5G48540, AT5G48640, AT5G48650, HCT, AT5G48940, AT5G49138, GATA16, AT5G49305, CP1,
AT5G49770, AT5G49850, EXO70F1, UBC33, TIM8, AT5G50840, AT5G51300, AT5G51340, ATTPPA, AT5G51530, AT5G51540, AT5G51585, AT5G51650, CPSF160, AT5G07785, AT5G51740, AT5G07825, AT5G52010, AT5G52030, AT5G07855, BAG1, AT5G52280, LTI78, MYB82, AT5G52815,
AT5G52820, AT5G52882, AT5G53050, AT5G53080, AT5G53140, AT5G07955, AT5G53220, AT5G53270, PDV1, AT5G08035, AT5G08045, AT5G53900, TAT7, AT5G54170, AT5G54300, AGD5, BBX29, FQR1, AT5G54860, RBP45A, PDC2, AT5G54970, AT5G55040, MAPKKK15, CNX5,
AT5G55131, AT5G55570, AT5G55580, AT5G55830, NOI, OLI2, AT5G55980, CBL2, ARP8, AT5G08435, WIP2, AT5G08495, AT5G08515, AT5G08525, PSL4, AT5G56365, AT5G56460, AT5G56710, EMB1789, AT5G56940, AT5G57270, RID2, AT5G57300, VLN5, AT5G57345,
ZTL, AT5G57500, XTH13, AT5G57610, AT5G08745, AT5G08755, MPS1, AT5G57910, ENODL10, AT5G57950, AT5G58030, FIP1[V], AT5G58150, AT5G58160, OFP3, SIP1, AT5G58410, AT5G08845, ATL63, AT5G58610, AT5G59385, AT5G59390, AT5G59395, AT5G59400, BOA,
AT5G59613, AT5G59700, AT5G59740, RIBA3, AT5G08935, AT5G59840, AT5G59865, HTA6, AT5G59900, HTB4, AT5G60130, AT5G60142, AT5G60150, AT5G60270, AT5G60285, AT5G60290, SIZ1, AT5G60430, AT5G60680, AT5G60800, ECT3, GR-RBP3, AT5G61170, AT5G61345, AT5G61350,
AT5G61370, RPE, ACHT5, AT5G61450, U2.7, MIM, AT5G61470, AT5G61520, AT5G61530, AT5G09020, APC1, APO3, AT5G61940, MIR399c, AT5G62350, BAG7, AT5G62400, GSTU9, HVA22B, SRO5, AT5G62550, AT5G62560, AT5G09085, HA11, TUB2,
AT5G62720, AT5G62840, AT5G62890, AT5G09125, AT5G09130, EMB2759, AT5G63120, AT5G63130, AT5G63145, AT5G63150, AT5G63180, AT5G63190, AT5G63350, AT5G63410, AT5G63440, FP3, AT5G63630, SNRK2.5, PDF2.5, AT5G63830, RSW3, AT5G63940, TBL14, PSAN, AT5G64090,
AT5G64170, AT5G64180, AOX2, AT5G64220, SAC51, AT5G64380, AT5G64430, AT5G64540, AT5G64600, AT5G09255, ABR1, RPN5B, WRKY51, DPE1, AT5G65015, GCL1, AT5G65290, AT5G65305, AT5G65560, AT5G65570, GTE7, AT5G65920, AT5G66005, AT5G66010, ATGRIP,
STR16, AT5G66120, ATRAD17, AT5G66290, AT5G66420, AT5G66600, AT5G09635, AT5G09645, DAR6, UGT72E2, AT5G66755, SDH1-1, AT5G66790, AT5G66830, AT5G67140, EPS1, AT5G67170, SKIP2, AT5G67410, AT5G09915, LBD37, ATMG01120, ATMG01130, AT1G03987, PPa1,
AT1G03997, AT1G01225, AT1G01260, AT1G01270, CYP703A2, ETC1, UGT72B3, ACS2, AT1G01500, AT1G01540, AT1G01640, BSK4, ADF11, KEA1, AT1G01800, AT1G01880, AT1G01890, SBTI1.1, EDA10, AT1G01970, AT1G02070, VAD1, RA-5, AT1G04087, MAGO,
ALG12, AT1G02150, AT1G02210, AT1G02260, AT1G02270, AT1G02460, SAM1, TPK4, BXL2, IMPA-6, AT1G04143, AT1G02830, SR34, RALF1, GSTF7, GSTF6, AT1G02965, WEE1, AT1G02990, AT1G03040, AT1G03050, AT1G04163, AT1G03106, TRM82, PSAD-2,
AT1G03180, LSM2, AT1G03340, BSU1, LIN2, NAC006, AT1G03590, AT1G03620, POR C, AT1G03650, THM1, AT1G03687, ERF10, AT1G03810, AT1G03830, AT1G03982, AT1G03990, AT1G04040, AT1G04237, ABCC5, TPR2, AT1G04243, AT1G04150, TPR3, AT1G04200,
AT1G04330, AT1G04390, CRY2, c-NAD-MDH1, AT1G04420, AT1G04430, CKL13, U5.6, AT1G04267, AT1G04470, AT1G04480, AT1G04490, AT1G04570, AT1G04590, XIA, YUC3, AT1G04645, CTF18, AT1G04287, VAMP721, VAMP726, AT1G04770, AT1G04840, AT1G04850, AT1G04985,
MAPKKK18, CYP88A3, AT1G05430, AT1G05440, AT1G05540, AT1G05550, AT1G04397, AT1G05575, AT1G05615, URH2, AT1G05640, AT1G04407, AT1G05770, ATX2, AT1G05870, AT1G06137, MEF3, AT1G06143, MYB13, GTE4, ACX3, AT1G06440, AT1G06450, AT1G04473, AT1G06500,
AT1G06640, AT1G04507, AT1G04513, AT1G06840, AT1G04517, AT1G04523, AT1G06860, Plsp2A, AT1G07135, SIRANBP, UGT71C3, SR45a, HAI2, AT1G07480, AT1G07485, AT1G04597, APK1A, ATOBGM, KCS3, RPS15A, AT1G07820, AT1G07830, AT1G07901, AT1G07902, MED22B,
PDIL5-1, AT1G08040, AT1G08125, ALMT1, CPNIFS, ENODL18, FATB, AT1G08592, CJD1, PPCK1, EDR1, CSD1, BON3, AT1G08910, AT1G04677, AT1G04683, AMI1, AT1G08985, PGSIP5, AT1G09050, AT1G09060, SRC2, AT1G09310, AT1G04697, AT1G09390,
AT1G09440, AT1G09480, AT1G09483, PHYA, AT1G09645, U2.11, AT1G09800, AT1G09995, PP2-A10, NFXL1, AT1G10180, GRP23, ERD9, GLP7, ARR4, AT1G10490, PUB18, OTS2, AT1G10640, AT1G04813, AT1G10657, AT1G10740, AT1G10875, AT1G10880, AT1G11040,
AT1G11050, AT1G11175, SCAMP2, AT1G11185, AT1G11230, AT1G11280, AT1G11340, AT1G11390, PYM, CYP71A18, AT1G04873, SS3, AT1G11950, BAG5, AT1G12100, FMO GS-OX5, Hop1, AT1G12290, MIR472, AT1G12310, AT1G04943, AT1G04947, PHR1, AT1G12390, ARK3,
AT1G12460, AT1G12500, DDF1, PP2-A12, AT1G04967, RBL6, AT1G12760, AFB3, AT1G12830, SCRM2, AT1G12990, CYP71B2, CYP71B28, CYP86C4, AT1G13160, LINC2, AOC4, AT1G13380, GAPC2, AT1G13650, AT1G13670, PGL1, AT1G13760, RUS3, AT1G13820,
WRKY4, AT1G05053, U2.14, AT1G14160, AT1G14200, AT1G14205, AT1G14270, PKS2, AT1G05067, AT1G05073, FLP, AT1G14580, BPC2, PAP3, SDS, RDR1, AT1G14820, MAP70-4, AT1G15010, RHA2A, AT1G15165, AT1G15170, ABCG35, SHH1, CCMH,
AT1G15230, AT1G15240, AT1G15370, GLYI4, AT1G15420, AT1G15430, PWP2, AT1G15450, BOR4, AT1G15530, AT1G15540, AT1G05177, TRFL5, AT1G15757, AT1G15760, AT1G15800, AT1G15810, AT1G15850, AT1G15860, GOS11, AT1G15885, AT1G15890, AT1G15970, PnsB1, Hsp70b,
AT1G16040, WAKL2, WAKL5, AT1G16290, GAPCP-2, AT1G16445, AT1G05227, AT1G16480, AT1G16489, AT1G16630, AT1G16700, AT1G05257, AT1G16750, AT1G16770, AT1G16916, SHA, AT1G05283, SPS2, AT1G17130, GSTU25, AT1G17200, AT1G17230, AlaAT1, AT1G17340, UBP1B,
EER4, IQD7, AT1G17490, AT1G17500, AT1G17780, AT1G05373, AT1G05377, MIR159b, ATARCA, EBS5, AT1G18340, AT1G18382, AT1G18390, ARP4, AT1G18460, AT1G18486, AT1G18490, TET11, AT1G18550, AT1G18560, AT1G18680, XXT4, AT1G18740, AT1G05417, AT1G05423,
AT1G05427, AT1G05433, AT1G18745, AGL65, AT1G05453, CDPK1, AT1G18910, GLP4, ARR7, ARF19, AT1G19290, AT1G05493, AT1G05497, AT1G19390, AT1G19400, AT1G19430, KCS4, AT1G19480, AT1G19565, JMT, AT1G19690, ATTRX4, AT1G19740, CNGC8, AT1G19970,
AT1G19980, AT1G20030, EXPA11, AT1G20220, MIR394a, ASG5, AT1G05563, AT1G20691, HMGB2, AT1G20790, AT1G05583, AT1G05587, AT1G05593, AT1G20816, AT1G20823, AT1G05607, TMT1, AT1G05613, AT1G21000, AT1G21080, WAK2, AT1G21370, AT1G21440, AT1G21510, AT1G21550,
AT1G21560, AT1G21730, AT1G22040, AT1G22080, emb2204, AT1G22160, AUF2, AT1G22290, AT1G22470, AT1G22520, A/N-InvD, AT1G05763, AT1G22700, AT1G22750, FRO3, AT1G23070, AT1G23170, MMZ1, AT1G23280, RPL27AB, AT1G23390, SPDS1, AT1G23850, AT1G05843, AT1G05847,
AT1G23995, AT1G24000, AT1G24148, AT1G24405, AT1G24420, AT1G24475, AT1G24480, AT1G05947, AT1G25400, AT1G25422, TEM1, AT1G05983, ICME-LIKE1, AT1G26130, AT1G26160, AT1G26208, AT1G26218, AT1G26225, AT1G26240, AT1G26370, AT1G06003, AT1G26500, AT1G26558, BGLU40, AT1G26610,
AT1G26660, AT1G26762, EXPA10, ORC6, AT1G06033, AT1G26880, AT1G26890, AT1G26920, AT1G27020, AT1G06043, GSTU13, AT1G27290, AT1G27410, AT1G27700, AT1G27710, AT1G27900, AT1G28060, SCPL45, AT1G28150, AT1G28250, AT1G28260, AT1G28265, AT1G06147, AT1G28375, AT1G28395,
AT1G28680, AT1G06217, ATS9, AT1G29195, AT1G29240, AT1G29435, AT1G29550, AT1G29670, CAD1, AT1G29880, RWA4, AT1G29950, AT1G30090, AT1G30140, PSAK, AT1G30590, AT1G30690, AT1G30700, AT1G30720, AT1G06373, AT1G30860, AT1G31040, MIR167d, LBD4, KUF1,
AT1G31660, AT1G31760, ACBP6, XLG3, AT1G06473, AT1G06483, XTH30, AT1G32172, AT1G06527, AT1G32225, NHL8, AT1G06547, AT1G06553, AT1G06557, AT1G32385, AT1G32410, AT1G06567, AT1G32430, AT1G32460, ESP3, AT1G32600, AT1G32650, AT1G32710, AT1G06627, AT1G06633,
AT1G32920, AT1G33102, AT1G33170, AT1G33290, AT1G06667, AT1G33330, AT1G06673, AT1G33370, AT1G33680, AT1G33790, AT1G33930, AT1G33970, UPF3, MES14, EPF2, AT1G34418, AT1G34570, AT1G34630, AT1G06787, GRF11, AT1G34770, AT1G35430, FBH1, AT1G35880, AT1G35890,
NIA2, AT1G42440, BZIP60, RAB18, ILL6, PUP11, AT1G44770, AT1G44780, AT1G07293, AT1G45160, AT1G45163, AT1G45165, AT1G45230, AT1G46554, RAP2.1, GAMMA CA2, AT1G47480, AT1G07383, AT1G47570, DYW1, AT1G47610, AT1G07463, KU80, AT1G48090, AT1G07487,
AT1G48450, AT1G48460, AT1G48610, RACK1B_AT, PEX3, AT1G48640, AT1G48745, GH9C1, ENODL6, AT1G48950, AT1G48953, SCD1, AT1G49140, AT1G49150, AT1G49180, AT1G49200, AT1G49205, AT1G49210, ACT8, RTV1, AT1G49500, RBP47A, PREP2, FUT12, AT1G49715,
AT1G49840, BUB3.2, CLPR1, AT1G49975, AT1G50000, TUA2, TOR, AT1G50180, AT1G50190, FU, THX, AT1G50659, AT1G50660, AUG4, AT1G50732, AT1G51055, AT1G51610, AT1G51670, DOF1, UBP6, AT1G51720, AT1G51745, AT1G51820, AT1G51823, AT1G51913,
AT1G51915, AT1G51920, AR791, AT1G52200, AT1G52315, AT1G07803, ABA2, AT1G52343, AT1G52347, AT1G52390, AT1G52510, FRS6, AT1G52590, AT1G52600, AT1G52620, AT1G52710, AT1G52720, NAM, CKS, AT1G53010, AT1G53030, AT1G53035, AT1G53050, SPA4, AT1G53233,
AT1G53290, AT1G53345, AT1G53430, AT1G53645, AT1G53690, AT1G53780, AT1G53790, AT1G53800, GLIP5, UBP1A, CCX4, AT1G54240, AT1G54290, AT1G54300, AT1G54355, TAF6B, NHX5, AT1G54500, AT1G07983, GAMMA-H2AX, AT1G54700, AT1G07987, TLP18.3, AT1G54920, PGSIP4,
FRUCT5, AT1G55265, AT1G55475, BCDH BETA1, AT1G55630, PRA1.G1, PSAG, AT1G55675, AT1G55830, AT1G55840, LOS1, DI19, AT1G56290, AT1G56310, AT1G56418, ZIP4, AT1G56612, AT1G56660, AT1G56670, VIM1, TCP8, AT1G58235, AT1G08213, AT1G08217, AT1G58320,
AT1G58420, AT1G08247, AT1G08257, CW9, BPEp, AT1G59740, AT1G59880, AT1G59910, AT1G59950, AT1G60000, AT1G60060, AT1G60200, AT1G60380, AT1G60420, VPS34, NIK3, AT1G08353, AT1G60910, AT1G60913, SNRK2.10, AT1G61100, AT1G61190, SC3, AT1G61255, FBS1,
AT1G61410, AT1G61415, AT1G61420, AT1G61460, AT1G61470, LHCA3, RPL3B, AT1G61760, AT1G61780, AT1G61790, BGLU45, AT1G08443, AT1G61880, AT1G61910, ATG8C, PTR6, AT1G08503, AT1G62305, AT1G62333, AT1G62370, AT1G62422, CDS1, AT1G62520, FMO GS-OX4, AT1G62680,
SCO1, AT1G62780, AT1G62790, AT1G62880, AT1G08603, AT1G63350, AT1G63480, MURE, CYP86A7, AT1G64050, AT1G64065, RTNLB3, AT1G64100, NAC027, DAA1, AT1G64120, AT1G64130, AT1G64150, TOM7-2, UBC28, AT1G08667, NPR1, LACS3, AT1G64561, AT1G64590,
AT1G64618, ENODL8, MGL, AT1G64760, PnsB2, AT1G08733, G-TMT, PTAC4, LETM2, AT1G65541, AS2, AT1G65950, GAD2, AT1G66130, ZFP4, AT1G08817, MYB114, AT1G66500, AT1G66510, AT1G08847, MIR157a, AT1G66810, AT1G08857, SVL2, SNC4,
AT1G67020, AT1G67025, AT1G67050, AT1G08897, RBCS1A, LBD40, SWEETIE, AT1G67190, AT1G08907, MIR414, LINC1, GLOX1, AT1G67300, AT1G67360, AT1G67365, ASY1, AT1G67390, REV3, AT1G67530, POLA2, AT1G67635, AT1G67650, AT1G67660, TEL2, SUFE2,
AT1G67910, AT1G67920, ATTPS6, IDD14, AT1G68400, AT1G68490, KCS6, AT1G68620, AT1G68650, AT1G09007, AT1G68780, LINC3, PHYLLO, AT1G09043, SIK1, AGO7, AT1G69550, ZFHD1, COX19-2, AT1G09117, AT1G69818, AMY3, AT1G69910, EMB25, AT1G70160,
AT1G09163, SPDS2, AT1G70350, AT1G70360, AOAT2, AT1G70680, AT1G70750, AT1G09193, NdhL, AT1G70770, AT1G70790, AT1G70860, AT1G70949, AT1G70950, SYNC3, AT1G09217, AT1G71020, AT1G71110, AT1G71200, GDPD4, AT1G71350, AT1G71410, AT1G71695, SOL1, PAB5,
CSTF64, AT1G71850, PTP1, AT1G09267, AT1G71865, SUC1, VND7, AT1G71950, AT1G09293, AT1G71980, FUT13, AT1G72250, AT1G72275, PUM23, ALAAT2, AT1G72416, AT1G09327, AT1G72600, AT1G72820, AT1G72840, AT1G72850, AT1G72852, AT1G72855, AT1G72900, AT1G09353,
AT1G72940, AT1G09367, SUVH3, AT1G73120, AT1G73240, AT1G09377, AT1G73490, AT1G09387, AT1G73580, AT1G09397, LCR65, SMU1, SARD1, BBX16, AT1G73885, SS2, AT1G74150, RLP13, AT1G74270, AT1G74280, HSP101, AT1G74320, AT1G74370, XXT5, AT1G74440,
AT1G09493, AT1G74840, NdhO, PR5, AT1G75070, BZR1, CYP721A1, AT1G75140, AT1G09537, AT1G75200, AT1G75210, AT1G75230, AT1G75460, AT1G75530, AT1G75730, AT1G75740, AT1G75810, AT1G09577, CLV1, AT1G75900, AT1G75970, CPK29, AT1G76065, AT1G76070, AT1G76140,
AT1G76170, AT1G76400, AT1G76405, AT1G76520, AT1G76550, CML38, OPR2, COG0212, AT1G76740, AT1G76878, AT1G76920, PRAF1, AT1G77020, AT1G77040, MAF1, PGSIP2, VPS45, AT1G77250, AT1G77290, AT1G77340, AT1G77350, AT1G09733, AT1G77540, AT1G77600, AT1G77660,
AT1G77730, AT1G77932, AT1G78020, RAP2.4, AT1G78172, AT1G78210, AT1G78230, GSTU19, AT1G78410, AT1G09823, TPS1, NADK3, LZF1, AT1G78730, AT1G78740, AT1G78760, APC6, AT1G78850, AT1G09833, AT1G78860, AT1G78865, UBC35, AT1G78910, AT1G79060, AT1G79160
